integral component of mitochondrial membrane (GO:0032592)
Caenorhabditis elegans, WormEnrichr library GO Cellular Component 2018

Set type: genes annotated to a Gene Ontology cellular component

Genes (21):
C14C10.1, C33F10.12, coq-2, emre-1, F01G4.6, F32B4.2, fis-1, fis-2, fndc-1, haf-1, let-721, mcu-1, miro-1, mpc-1, mpc-2, T05F1.8, timm-17B.1, timm-17B.2, timm-23, tomm-20, Y53F4B.14
